Organism: Homo sapiens
Source: Enrichr library Cancer Cell Line Encyclopedia
Set type: genes highly expressed in a cancer cell line relative to other lines
Resource: https://portals.broadinstitute.org/ccle/home

Genes (58):
CCNB3 LY6S-AS1 MSH4 ST6GAL2 AFDN-DT LOC100652843 INTS4P1 WDFY3-AS2 LOC388780 DRC11 GAL3ST1 FLJ39582 OR7D2 ANKRD2 LOC100507475 MYRF AKAP14 PHYHD1 WDR25 WNT2B KCTD19 PJVK PCDHA6 CYTL1 LRRN4
RPAP2 OR2L13 DCAF12L2 DAGLA LYPD6B CHD5 FAM90A1 GALNT13 M1AP DPP10 PRR5 LOC100507468 INSL3 DSCAML1 NUDT10 LOC100506498 SEC14L4 PRRX2 IGFN1 DCAF12L1 LOC339400 NKX2-8 VSTM1 TAFA4 SLC27A6
LOC284751 BEGAIN LOC389023 LOC100506082 FGF18 DCDC2 SHB KCNIP3

Gene list: OC314 OVARY
